Relations of Homo sapiens HERC4 in curated interaction databases, through Pathway Commons

HERC4 interacts with ABHD15 (BioGRID) [PMID 33961781]; ALOXE3 (IntAct/BioGRID) [PMID 28514442, 33961781]; ALYREF (BioGRID) [PMID 35831314]; ANKRD39 (BioGRID) [PMID 33961781]; APEX1 (BioGRID) [PMID 28986522]; APOBEC3D (IntAct/BioGRID) [PMID 28514442, 33961781]; ARSH (BioGRID) [PMID 33961781]; BAG3 (IntAct/BioGRID) [PMID 26496610]; C1orf94 (IntAct/BioGRID) [PMID 28514442, 33961781]; C9orf78 (BioGRID) [PMID 22863883]; CARD16 (BioGRID) [PMID 33961781]; CCNF (BioGRID) [PMID 36114006]; CYLD (BioGRID) [PMID 29291351]; DCTPP1 (BioGRID) [PMID 22863883]; DNAJC7 (IntAct/BioGRID) [PMID 26496610]; ENTREP3 (IntAct/BioGRID) [PMID 28514442]; ERCC3 (BioGRID) [PMID 35831314]; FDXACB1 (IntAct/BioGRID) [PMID 28514442, 33961781]; FKBP9 (BioGRID) [PMID 22863883]; FLII (BioGRID) [PMID 33961781]; GMNN (IntAct/BioGRID) [PMID 26496610]; GNB2 (BioGRID) [PMID 33961781]; H2AZ2 (BioGRID) [PMID 22863883]; HERC6 (BioGRID/HPRD) [PMID 18535780]; HEXA (BioGRID) [PMID 22863883].
HERC4 interacts with HSP90AA1 (BioGRID) [PMID 22939624]; HSP90AB1 (IntAct) [PMID 22939624]; IFNAR2 (BioGRID) [PMID 35794827]; INF2 (BioGRID) [PMID 33961781]; ISG15 (BioGRID) [PMID 34599178]; KLHL10 (IntAct/BioGRID) [PMID 28514442, 33961781]; LSM6 (BioGRID) [PMID 26344197]; MAF (BioGRID) [PMID 32842143]; MAP1LC3B (BioGRID) [PMID 33545068]; MOCS3 (IntAct/BioGRID) [PMID 28514442, 33961781]; MOV10 (BioGRID) [PMID 22658674]; NAA40 (BioGRID) [PMID 33916271]; NLRX1 (IntAct/BioGRID) [PMID 28514442, 33961781]; NT5C2 (BioGRID) [PMID 22863883]; NTRK1 (BioGRID) [PMID 25921289]; NUBP2 (BioGRID) [PMID 22863883]; NUF2 (IntAct/BioGRID) [PMID 26496610]; NXF1 (BioGRID) [PMID 22658674]; PCNA (BioGRID) [PMID 22863883]; PDP1 (BioGRID) [PMID 35831314]; PGR (BioGRID) [PMID 35244538]; PLD2 (BioGRID) [PMID 33961781, 35007762]; PLD5 (BioGRID) [PMID 35007762]; QKI (BioGRID) [PMID 33961781]; RAD23A (BioGRID) [PMID 22863883].
HERC4 interacts with RB1 (IntAct/BioGRID) [PMID 26496610]; RNF4 (BioGRID) [PMID 29180619]; SEC24C (BioGRID) [PMID 35831314]; SHMT2 (BioGRID) [PMID 22658674]; SMAD4 (BioGRID) [PMID 31932471]; SMO (BioGRID) [PMID 31010679]; TPT1 (BioGRID) [PMID 35831314]; TRADD (IntAct/BioGRID) [PMID 30561431]; TRIM25 (BioGRID) [PMID 29117863]; TRIM67 (BioGRID) [PMID 36215168]; UBC (BioGRID) [PMID 22496338]; UBE2D2 (BioGRID) [PMID 22496338, 29643511]; UBE2E3 (BioGRID) [PMID 22496338]; UBE2J2 (BioGRID) [PMID 22496338]; UBE2L3 (BioGRID) [PMID 26949039, 29643511]; USP5 (BioGRID) [PMID 22863883]; WARS1 (BioGRID) [PMID 22863883]; WDR72 (BioGRID) [PMID 33961781]; WRAP73 (IntAct/BioGRID) [PMID 28514442, 33961781]; ZC2HC1A (BioGRID) [PMID 35831314]; ZNF215 (BioGRID) [PMID 33961781].